# mefenamic acid

Organism: Homo sapiens
Source: DSigDB
Evidence: text mining of abstracts

Genes named with it (2):
- GYPE (glycophorin E (MNS blood group)): PMID 23061428, 22572482, 22572482, 22572482, 22259019, 22259019
- PTGS1 (prostaglandin-endoperoxide synthase 1): PMID 20806271, 22882748, 22225915, 22225915, 22328075
